GO term: protein localization to myelin sheath abaxonal region
Species: Canis lupus familiaris
Database: Gene Ontology annotations
Description: Any process in which a protein is transported to, and/or maintained in, the abaxonal region of the myelin sheath. The abaxonal region is the region of the myelin sheath furthest from the axon.
Identifier: GO:0035750
Synonyms: protein localisation to myelin sheath abaxonal region
Parent terms: is a intracellular protein localization
Aspect: biological process
Evidence codes: IEA electronic annotation

Genes annotated directly (1):
- PALS1 (protein associated with LIN7 1, MAGUK p55 family member): involved in, IEA
